Organism: Homo sapiens
Source: LncTarD

Negatively regulated targets (1):
- MIR185 (microRNA 185): Lung cancer, sponse, cell proliferation;cell invasion;cell metastasis;apoptosis process; PMID 30417217

Regulator (lncRNA or gene): AGER (advanced glycosylation end-product specific receptor)
